Set: VC5(WBbt:0004613)
Species: Caenorhabditis elegans
Database: WormEnrichr library Anatomic Associations WormBase 2018
Set type: genes associated with an anatomical structure

Genes (22):
- acr-14 (AcetylCholine Receptor)
- cat-1 (Major facilitator superfamily (MFS) profile domain-containing protein)
- cca-1 (Voltage-dependent T-type calcium channel subunit alpha)
- cdh-3 (Cadherin-3)
- coq-8 (Atypical kinase coq-8, mitochondrial)
- dsh-1 (DiSHevelled related)
- flp-11 (SPLDEEDFAPESPLQ-amide)
- fntb-1 (Protein farnesyltransferase subunit beta)
- gon-1 (A disintegrin and metalloproteinase with thrombospondin motifs gon-1;Peptidase M12B domain-containing protein)
- grk-2 (G protein-coupled receptor kinase 2)
- lin-11 (Protein lin-11)
- mab-5 (Homeobox protein mab-5)
- nhr-60 (Nuclear hormone receptor family member nhr-60)
- nlp-7 (Neuropeptide-like protein 7)
- pag-3 (Zinc finger protein GFI1 homolog pag-3)
- prkl-1 (LIM zinc-binding domain-containing protein)
- ptc-3 (Protein patched homolog 3)
- ptps-1 (Putative 6-pyruvoyl tetrahydrobiopterin synthase)
- top-1 (DNA topoisomerase 1)
- unc-17 (Vesicular acetylcholine transporter unc-17)
- unc-4 (Homeobox protein unc-4)
- vang-1 (Vang-like protein)
